# 4-hydroxyphenylacetate 3-monooxygenase activity

Organism: Pseudomonas aeruginosa PAO1
Source: Gene Ontology annotations
Aspect: molecular function
Evidence codes: EXP inferred from experiment; IBA biological aspect of ancestor; IDA direct assay; IEA electronic annotation

Catalysis of the reaction: (4-hydroxyphenyl)acetate + FADH(2) + O2 = 3,4-dihydroxyphenylacetate + FAD + H+ + H2O.

Genes annotated directly (1):
- hpaA (4-hydroxyphenylacetate 3-monooxygenase large subunit): enables, IDA PMID:20000468; EXP PMID:23666444; IEA; IBA

Identifier: GO:0052881
Synonyms: 4-hydroxyphenylacetate,FADH:oxygen oxidoreductase (3-hydroxylating) activity
Parent terms: is a oxidoreductase activity, acting on paired donors, with incorporation or reduction of molecular oxygen, reduced flavin or flavoprotein as one donor, and incorporation of one atom of oxygen
